microRNA set: GPAA1
Species: Homo sapiens
Database: miEAA, miRTarBase mature

microRNAs (3):
hsa-miR-1-3p hsa-miR-16-5p hsa-miR-7-5p
